Organism: Caenorhabditis elegans
Source: WormBase development annotations

Genes expressed at this stage: WBPaper00040986 (56):
- fkh-4 (Forkhead box protein fkh-4)
- rad-54.L2 (Helicase ARIP4;Helicase ATP-binding domain-containing protein)
- nhr-69 (Nuclear hormone receptor family member nhr-69)
- ceh-43 (Homeobox domain-containing protein;Homeobox protein ceh-43)
- R144.3 (C2H2-type domain-containing protein)
- attf-4 (AT hook-containing protein attf-4)
- elt-1 (GATA-type domain-containing protein;Transcription factor elt-1)
- ttx-3 (LIM/homeobox protein ttx-3)
- saeg-2 (Suppressor of activated egl-4 protein 2)
- swsn-7 (ARID domain-containing protein;SWI/SNF chromatin remodeling complex subunit swsn-7)
- cdc-5L (Cell division cycle 5-like protein)
- pha-4 (Defective pharyngeal development protein 4)
- ceh-16 (Homeobox protein engrailed-like ceh-16)
- egl-5 (Homeobox protein egl-5)
- dsl-1 (Delta-like protein dsl-1)
- nhr-68 (NR LBD domain-containing protein;Nuclear hormone receptor family member nhr-68)
- myrf-2 (Myelin regulatory factor homolog 2, N-terminal)
- tps-2 (Alpha,alpha-trehalose-phosphate synthase;Trehalose-6-phosphate phosphatase C-terminal domain-containing protein)
- sup-37 (C2H2-type domain-containing protein)
- lsy-27 (Zinc finger protein lsy-27)
- sdz-28 (BTB domain-containing protein)
- glp-1 (glp-1/Notch intracellular domain)
- ceh-6 (Homeobox protein ceh-6)
- C25D7.10 (TPT domain-containing protein)
- cep-1 (Transcription factor cep-1)
- dhhc-10 (Palmitoyltransferase)
- nhr-171 (Nuclear receptor domain-containing protein)
- ceh-21 (Homeobox protein ceh-21)
- elt-6 (Transcription factor elt-6)
- lin-26 (Transcription factor lin-26)
- gadr-1 (pseudo)
- nhr-23 (Nuclear hormone receptor family member nhr-23)
- pal-1 (Homeobox protein pal-1)
- C50F7.5 (Basic proline-rich protein)
- moe-3 (CCCH-type zinc finger protein moe-3)
- madf-10 (MADF domain-containing protein)
- tbx-8 (T-box transcription factor tbx-8)
- mnm-2 (Zinc finger protein mnm-2)
- ges-1 (Gut esterase 1)
- ceh-41 (Homeobox domain-containing protein)
- ama-1 (DNA-directed RNA polymerase II subunit RPB1)
- eor-1 (C2H2-type domain-containing protein;Zinc finger protein)
- nfyb-1 (Nuclear transcription factor Y subunit nfyb-1)
- rbm-26 (C3H1-type domain-containing protein;RRM domain-containing protein)
- alr-1 (Homeobox ARX homolog alr-1)
- die-1 (C2H2-type domain-containing protein)
- lin-39 (Homeobox protein lin-39)
- zip-8 (bZIP transcription factor 8)
- unc-130 (Forkhead box protein unc-130)
- cnd-1 (Neurogenic differentiation factor 1)
- mab-5 (Homeobox protein mab-5)
- nhr-25 (Nuclear hormone receptor family member nhr-25)
- F21D5.9 (C2H2-type domain-containing protein)
- nhr-49 (NR LBD domain-containing protein;Nuclear hormone receptor family member nhr-49)
- pgp-3 (Multidrug resistance protein pgp-3)
- egl-27 (Egg-laying defective protein 27;GATA-type domain-containing protein)

Life stage: 378 min post first-cleavage Ce
The time period encompassing the 378th minute post first cleavage at 20 Centigrade with respect to Sulston's lineage tree.
Identifier: WBls:0000489
Parent terms: is a occurrent; is a C. elegans life stage occurring during bean embryo; part of bean embryo Ce
